Astrovirus MLB3 ORF1a
Homo sapiens, Enrichr library Virus-Host PPI P-HIPSTer 2020

Set type: human proteins that interact, or are predicted to interact, with a virus or viral protein
Resource: http://phipster.org/

Genes (21):
APP, ATM, BRCA1, CTNNB1, EP300, FN1, GRB2, HTRA3, HTRA4, ITGA4, SRC, STAT1, STAT3, TERF1, TERF2, YWHAB, YWHAE, YWHAG, YWHAH, YWHAQ, YWHAZ
